Borderline Personality Disorder
Homo sapiens, Enrichr library DisGeNET

Set type: genes associated with a disease
Resource: https://www.disgenet.org

Genes (109):
- HTR3A (5-hydroxytryptamine receptor 3A)
- INTU (inturned planar cell polarity protein)
- NPL (N-acetylneuraminate pyruvate lyase)
- SLC6A4 (solute carrier family 6 member 4)
- FLNA (filamin A)
- ERBB4 (erb-b2 receptor tyrosine kinase 4)
- SYNJ1 (synaptojanin 1)
- OXTR (oxytocin receptor)
- CRHR1 (corticotropin releasing hormone receptor 1)
- OXT (oxytocin/neurophysin I prepropeptide)
- GABRB2 (gamma-aminobutyric acid type A receptor subunit beta2)
- DGKH (diacylglycerol kinase eta)
- NPSR1 (neuropeptide S receptor 1)
- PVALB (parvalbumin)
- DRD2 (dopamine receptor D2)
- MIR124-3 (microRNA 124-3)
- SLC18A2 (solute carrier family 18 member A2)
- BDNF (brain derived neurotrophic factor)
- GCH1 (GTP cyclohydrolase 1)
- NIF3L1 (NGG1 interacting factor 3 like 1)
- FGFR2 (fibroblast growth factor receptor 2)
- MTHFR (methylenetetrahydrofolate reductase)
- DISC1 (DISC1 scaffold protein)
- LMAN2L (lectin, mannose binding 2 like)
- KCNQ2 (potassium voltage-gated channel subfamily Q member 2)
- CLOCK (clock circadian regulator)
- NRXN3 (neurexin 3)
- TENM4 (teneurin transmembrane protein 4)
- VAPA (VAMP associated protein A)
- WASH6P (WASP family homolog 6, pseudogene)
- MPPE1 (metallophosphoesterase 1)
- CHRM2 (cholinergic receptor muscarinic 2)
- HTR1D (5-hydroxytryptamine receptor 1D)
- DNMT1 (DNA methyltransferase 1)
- MCHR1 (melanin concentrating hormone receptor 1)
- ETNPPL (ethanolamine-phosphate phospho-lyase)
- SLC1A2 (solute carrier family 1 member 2)
- CDCA8 (cell division cycle associated 8)
- CCL24 (C-C motif chemokine ligand 24)
- MCF2 (MCF.2 cell line derived transforming sequence)
- ZBED4 (zinc finger BED-type containing 4)
- PRIMA1 (proline rich membrane anchor 1)
- ANK3 (ankyrin 3)
- NRN1 (neuritin 1)
- XBP1 (X-box binding protein 1)
- ENG (endoglin)
- KCNQ3 (potassium voltage-gated channel subfamily Q member 3)
- HDAC2 (histone deacetylase 2)
- SMARCA4 (SWI/SNF related BAF chromatin remodeling complex subunit ATPase 4)
- BRD1 (bromodomain containing 1)
- FKBP5 (FKBP prolyl isomerase 5)
- CRH (corticotropin releasing hormone)
- SST (somatostatin)
- PDE10A (phosphodiesterase 10A)
- SCN8A (sodium voltage-gated channel alpha subunit 8)
- CRHR2 (corticotropin releasing hormone receptor 2)
- TAC1 (tachykinin precursor 1)
- PBRM1 (polybromo 1)
- MAOB (monoamine oxidase B)
- BPI (bactericidal permeability increasing protein)
- TPH1 (tryptophan hydroxylase 1)
- SCN4B (sodium voltage-gated channel beta subunit 4)
- EGFR (epidermal growth factor receptor)
- TH (tyrosine hydroxylase)
- SLC6A2 (solute carrier family 6 member 2)
- HDAC1 (histone deacetylase 1)
- HTR1B (5-hydroxytryptamine receptor 1B)
- MAOA (monoamine oxidase A)
- GAD1 (glutamate decarboxylase 1)
- NRG1 (neuregulin 1)
- GNAS (GNAS complex locus)
- GAD2 (glutamate decarboxylase 2)
- NPAS3 (neuronal PAS domain protein 3)
- NINJ2 (ninjurin 2)
- AKT1 (AKT serine/threonine kinase 1)
- BCL2 (BCL2 apoptosis regulator)
- ANGPT1 (angiopoietin 1)
- WASHC1 (WASH complex subunit 1)
- CMKLR1 (chemerin chemokine-like receptor 1)
- SIRT1 (sirtuin 1)
- NR3C1 (nuclear receptor subfamily 3 group C member 1)
- REM1 (RRAD and GEM like GTPase 1)
- NOS3 (nitric oxide synthase 3)
- DRD4 (dopamine receptor D4)
- F2R (coagulation factor II thrombin receptor)
- EYA1 (EYA transcriptional coactivator and phosphatase 1)
- GRN (granulin precursor)
- CACNA1C (calcium voltage-gated channel subunit alpha1 C)
- HTR1A (5-hydroxytryptamine receptor 1A)
- SLC18A1 (solute carrier family 18 member A1)
- CALB2 (calbindin 2)
- SLC6A3 (solute carrier family 6 member 3)
- COMT (catechol-O-methyltransferase)
- KCNA3 (potassium voltage-gated channel subfamily A member 3)
- SCN9A (sodium voltage-gated channel alpha subunit 9)
- GRIK2 (glutamate ionotropic receptor kainate type subunit 2)
- APBA2 (amyloid beta precursor protein binding family A member 2)
- VEGFA (vascular endothelial growth factor A)
- HTR2C (5-hydroxytryptamine receptor 2C)
- CACNA2D4 (calcium voltage-gated channel auxiliary subunit alpha2delta 4)
- TERC (telomerase RNA component)
- ZNF804A (zinc finger protein 804A)
- SERINC5 (serine incorporator 5)
- P2RX7 (purinergic receptor P2X 7)
- TPH2 (tryptophan hydroxylase 2)
- IMPA2 (inositol monophosphatase 2)
- APBA3 (amyloid beta precursor protein binding family A member 3)
- TSPAN8 (tetraspanin 8)
- HTR2A (5-hydroxytryptamine receptor 2A)
